Organism: Xenopus laevis
Source: Alliance of Genome Resources disease annotations
Evidence codes: IEA electronic annotation

Associated genes (8):
- anxa1.2.L (annexin A1 gene 2 L homeolog): marker via orthology, IEA based on ANXA1 (Hsa)
- anxa1.2.S (annexin A1 gene 2 S homeolog): marker via orthology, IEA based on ANXA1 (Hsa)
- anxa1.3.L (annexin A1 gene 3 L homeolog): marker via orthology, IEA based on ANXA1 (Hsa)
- anxa1.3.S (annexin A1 gene 3 S homeolog): marker via orthology, IEA based on ANXA1 (Hsa)
- anxa1.L (annexin A1 gene 1 L homeolog): marker via orthology, IEA based on ANXA1 (Hsa)
- anxa1.S (annexin A1 gene 1 S homeolog): marker via orthology, IEA based on ANXA1 (Hsa)
- atp2a2.L (ATPase, Ca++ transporting, cardiac muscle, slow twitch 2 L homeolog): implicated via orthology, IEA based on ATP2A2 (Hsa)
- atp2a2.S (ATPase, Ca++ transporting, cardiac muscle, slow twitch 2 S homeolog): implicated via orthology, IEA based on ATP2A2 (Hsa)

Further genes annotated to more specific terms (1):
- mbtps2.L (membrane bound transcription factor peptidase, site 2 L homeolog)

Disease: keratosis follicularis
An autosomal dominantly inherited skin disorder characterized by warty malodorous papules that coalesce into plaques. It is caused by mutations in the ATP2A2 gene encoding SERCA2 protein, one of the SARCOPLASMIC RETICULUM CALCIUM-TRANSPORTING ATPASES. The condition is similar, clinically and histologically, to BENIGN FAMILIAL PEMPHIGUS, another autosomal dominant skin disorder. Both diseases have defective calcium pumps (CALCIUM-TRANSPORTING ATPASES) and unstable desmosomal adhesion junctions (DESMOSOMES) between KERATINOCYTES.
Identifier: DOID:2734
Synonyms: acantholytic dyskeratotic epidermal nevi; Acantholytic Dyskeratotic Epidermal Nevus; DAR; Darier's Disease; Darier disease; Dariers Disease
Parent terms: is a keratosis; is a Genetic Skin Diseases
Child terms with annotated genes: keratosis follicularis spinulosa decalvans (1)
